# molybdate ion transmembrane transporter activity

Organism: Candida dubliniensis CD36
Source: Gene Ontology annotations
Aspect: molecular function
Evidence codes: IEA electronic annotation

Enables the transfer of molybdate (MoO4 2-) ions from one side of a membrane to the other. Molybdate is the bivalent anion derived from molybdic acid.

Genes annotated directly (1):
- CD36_19100 (DNA-binding ATPase): enables, IEA

Identifier: GO:0015098
Synonyms: molybdate transporter activity
Parent terms: is a transmembrane transporter activity
